L-kynurenine transmembrane transporter activity (GO:0140926)
Homo sapiens, miEAA, GO Annotations indirect mature

microRNAs (99):
- hsa-miR-548t-5p
- hsa-miR-1247-3p
- hsa-miR-6826-5p
- hsa-miR-520c-3p
- hsa-miR-106b-5p
- hsa-miR-489-3p
- hsa-miR-302d-3p
- hsa-miR-519d-3p
- hsa-miR-148b-3p
- hsa-miR-4731-5p
- hsa-miR-186-3p
- hsa-miR-362-3p
- hsa-miR-20b-5p
- hsa-miR-329-3p
- hsa-miR-19b-3p
- hsa-miR-1281
- hsa-miR-340-5p
- hsa-miR-520a-3p
- hsa-miR-181a-5p
- hsa-miR-619-5p
- hsa-miR-3163
- hsa-miR-1976
- hsa-miR-1279
- hsa-miR-526b-3p
- hsa-miR-5193
- hsa-miR-6778-3p
- hsa-miR-6791-3p
- hsa-miR-6747-3p
- hsa-miR-155-5p
- hsa-miR-19a-3p
- hsa-miR-5571-5p
- hsa-miR-5589-3p
- hsa-miR-603
- hsa-miR-302a-3p
- hsa-miR-142-3p
- hsa-miR-26b-5p
- hsa-miR-6504-3p
- hsa-miR-6829-3p
- hsa-miR-520h
- hsa-miR-218-5p
- hsa-miR-6727-3p
- hsa-miR-4722-3p
- hsa-miR-505-5p
- hsa-miR-192-5p
- hsa-miR-92b-3p
- hsa-miR-4640-3p
- hsa-miR-302c-3p
- hsa-miR-6506-5p
- hsa-miR-4282
- hsa-miR-5589-5p
- hsa-miR-574-5p
- hsa-miR-767-5p
- hsa-miR-6867-5p
- hsa-miR-8485
- hsa-miR-520e-3p
- hsa-miR-548e-5p
- hsa-miR-6835-3p
- hsa-miR-215-5p
- hsa-miR-6874-5p
- hsa-miR-32-5p
- hsa-miR-223-5p
- hsa-miR-128-3p
- hsa-miR-363-3p
- hsa-miR-512-3p
- hsa-miR-595
- hsa-miR-5011-5p
- hsa-miR-17-5p
- hsa-miR-498-5p
- hsa-miR-587
- hsa-miR-1-5p
- hsa-miR-373-3p
- hsa-miR-3913-3p
- hsa-miR-150-5p
- hsa-miR-520d-3p
- hsa-miR-106a-5p
- hsa-miR-1277-5p
- hsa-miR-548az-5p
- hsa-miR-410-3p
- hsa-miR-190a-3p
- hsa-miR-92a-3p
- hsa-miR-3941
- hsa-miR-27a-3p
- hsa-miR-520g-3p
- hsa-miR-4789-3p
- hsa-miR-122-5p
- hsa-miR-5683
- hsa-miR-302b-3p
- hsa-miR-372-3p
- hsa-miR-4279
- hsa-miR-367-3p
- hsa-miR-520b-3p
- hsa-miR-93-5p
- hsa-miR-25-3p
- hsa-miR-20a-5p
- hsa-miR-30a-5p
- hsa-miR-5089-5p
- hsa-miR-302e
- hsa-miR-4789-5p
- hsa-miR-500a-3p
